Gene set: PMC5187887 F1
Species: Homo sapiens
Database: Enrichr library PFOCR Pathways 2023
Study: PMC5187887
Set type: genes read from a pathway figure of a published paper
Resource: https://pfocr.wikipathways.org/

Genes (9):
- BRCA2 (BRCA2 DNA repair associated)
- RAD52 (RAD52 DNA repair protein)
- CDC25A (cell division cycle 25A)
- ATM (ATM serine/threonine kinase)
- BCL2 (BCL2 apoptosis regulator)
- PDCD4 (programmed cell death 4)
- CDK2 (cyclin dependent kinase 2)
- ATR (ATR checkpoint kinase)
- BRCA1 (BRCA1 DNA repair associated)
